Organism: Xenopus laevis
Source: Gene Ontology annotations
Aspect: biological process
Evidence codes: IEA electronic annotation; ISS sequence or structural similarity

Genes annotated directly (2):
- phactr4.L (phosphatase and actin regulator 4 L homeolog): acts upstream of or within, ISS; IEA
- phactr4.S (phosphatase and actin regulator 4 S homeolog): acts upstream of or within, ISS; IEA

GO term: closure of optic fissure
The closure of the temporary ventral gap in the optic cup that contributes to its shaping.
Identifier: GO:0061386
Parent terms: is a morphogenesis of an epithelial sheet; part of optic cup morphogenesis involved in camera-type eye development
